Organism: Rattus norvegicus
Source: Gene Ontology annotations
Aspect: biological process
Evidence codes: IMP mutant phenotype

Genes annotated directly (1):
- Nlrp1a (NLR family, pyrin domain containing 1A): involved in, IMP PMID:24626226

GO term: negative regulation of cellular defense response
Any process that stops, prevents, or reduces the rate of the cellular defense response.
Identifier: GO:0051245
Synonyms: down regulation of cellular defense response; down-regulation of cellular defense response; downregulation of cellular defense response; negative regulation of cellular defence response
Parent terms: is a regulation of cellular defense response; is a negative regulation of defense response
Regulates: negatively regulates cellular defense response
